# PMC3102637-1471-2105-12-99-S2.XLSX-11 Sigpathways In AA P 0 001-Unnamed 71 TEAD1

Organism: Homo sapiens
Source: Enrichr library Rummagene transcription factors
Set type: gene sets mined from supplementary tables of open-access papers
Resource: https://rummagene.com/

Genes (10):
TCF7L1, F2R, PRKCG, CAMK2A, ITGA2, MYLK, CAMK2B, PLA2G12B, PLCB4, NFATC2

Study: PMC3102637
